microRNA set: CYP2C9
Species: Homo sapiens
Database: miEAA, miRTarBase mature

microRNAs (3):
- hsa-miR-128-3p
- hsa-miR-130b-3p
- hsa-miR-143-3p
